# GO0019871 sodium channel inhibitor activity

Organism: Mus musculus
Source: miEAA, miRWalk GO mature

microRNAs (6):
- mmu-miR-24-3p
- mmu-miR-9-5p
- mmu-miR-149-5p
- mmu-miR-541-5p
- mmu-miR-324-3p
- mmu-miR-7b-5p
